Gene list: HP_ANKYLOGLOSSIA
Species: Homo sapiens
Database: MSigDB 2026.2.Hs, Human Phenotype Ontology
Description: Ankyloglossia. Short or anteriorly attached lingual frenulum, associated with limited mobility of the tongue. [PMID:19125428]
Exact source: HP:0010296

Members (37):
ALPK3, COL7A1, TBC1D32, BCR, SPTBN1, PRR12, FEM1B, SETBP1, TAF4, DDX59, TELO2, AFF3, SLC37A4, ROR2, ADNP, IRF6, OFD1, NXN, SEPHS1, CRKL, H4C5, FAM111A, MID1, RSPO2, KMT2D,
ZMPSTE24, CDC42BPB, FBXO11, POU4F1, IKZF2, LMNA, SPOUT1, MMP1, GRHL3, MAPK1, MSL2, TBX22
